Organism: Homo sapiens
Source: Alliance of Genome Resources disease annotations
Evidence codes: IAGP association of genotype and phenotype

Associated genes (1):
- GPT2 (glutamic--pyruvic transaminase 2): implicated, IAGP

Disease: neurodevelopmental disorder with spastic paraplegia and microcephaly
An amino acid metabolic disorder characterized delayed psychomotor development with delayed walking, moderately to severely impaired intellectual development, and poor or absent speech that has material basis in homozygous or compound heterozygous mutation in the GPT2 gene on chromosome 16q11.2. Postnatal microcephaly and spastic paraplegia are also common.
Identifier: DOID:0070542
Synonyms: autosomal recessive mental retardation 49; glutamate pyruvate transaminase 2 deficiency; GPT2 deficiency; GPT2-RELATED CONDITION; GPT2-RELATED NEURODEVELOPMENTAL DISORDER; MRT49
Parent terms: is a autosomal recessive intellectual developmental disorder; is a amino acid metabolic disorder
